Organism: Mus musculus
Source: Mouse Genome Informatics, Mammalian Phenotype annotations of single-gene genotypes

Genes whose perturbation gives this phenotype (4):
- Card11 (caspase recruitment domain family, member 11): Card11<m1Btlr>/Card11<m1Btlr> PMID:19260764
- Foxp3 (forkhead box P3): Foxp3<tm1.1Ayr>/Y PMID:12612578
- Map3k14 (mitogen-activated protein kinase kinase kinase 14): Map3k14<aly>/Map3k14<aly> PMID:14764671
- Tox (thymocyte selection-associated high mobility group box): Tox<tm1.1Kay>/Tox<tm1.1Kay> PMID:18195075

Further genes annotated to more specific terms (45):
Arhgef1, Arpc1b, Bach2, Batf, C9orf72, Cd22, Cd27, Cd38, Cog6, Colgalt2, Cttnbp2, Dcaf15, Diaph1, Dph6, Duoxa2, Elmo1, Foxn4, Gm5148, Gmds, Hbs1l, Ikbkb, Ikzf1, Il2, Il27, Itk,
Krt1, Lair1, Ltn1, Mmp20, Ncf2, Nup210, Pax5, Pclaf, Pepd, Pik3r1, Ptpn6, Rasgrp1, Sack1h, Siglecg, Sik3, Spred1, Tap1, Themis, Zap70, Zscan10

Phenotype: abnormal CD4-positive, CD25-positive, alpha-beta regulatory T cell morphology
any structural anomaly of a CD4-positive, CD25-positive, alpha-beta T cell which regulates overall immune responses as well as the responses of other T cell subsets through direct cell-cell contact and cytokine release
Identifier: MP:0008397
Synonyms: abnormal CD4-positive, CD25-positive, alpha-beta regulatory T lymphocyte morphology; abnormal CD4-positive, CD25-positive, alpha-beta regulatory T-cell morphology; abnormal CD4-positive, CD25-positive, alpha-beta regulatory T-lymphocyte morphology; abnormal CD4-positive, CD25-positive, alpha-beta Treg morphology
Parent terms: is a abnormal CD4-positive, alpha beta T cell morphology; is a abnormal regulatory T cell morphology
Child terms with annotated genes: abnormal CD4-positive, CD25-positive, alpha-beta regulatory T cell number (47)
